# PBMC-L3-CD4+ Central Memory T 1

Organism: Homo sapiens
Source: Enrichr library Azimuth 2023
Set type: marker genes of a cell type
Resource: https://azimuth.hubmapconsortium.org/

Genes (9):
CD4 TSHZ2 TRAC AP3M2 FYB1 MAL LIMS1 TMSB4X IL7R
